Cell type: Dendritic cell, Lung, Non-small Cell Lung Cancer
Species: Homo sapiens
Database: CellMarker 2.0
Cell Ontology: CL:0000451
Papers: Single-Cell RNA Sequencing Reveals the Heterogeneity of Tumor-Associated Macrophage in Non-Small Cell Lung Cancer and Differences Between Sexes. Frontiers in immunology 2021 (PMID 34804043)
Tissue: Lung
Condition: Non-small Cell Lung Cancer

Marker genes (3):
- ITGAX (integrin subunit alpha X): reported as CD11C; experiment (PMID 34804043)
- MHC-II: experiment (PMID 34804043)
- CD74 (CD74 molecule): experiment (PMID 34804043)
